Organism: Xenopus tropicalis
Source: Gene Ontology annotations
Aspect: cellular component
Evidence codes: IEA electronic annotation

Genes annotated directly (1):
- ank1 (ankyrin 1): located in, IEA

GO term: spectrin-associated cytoskeleton
The part of the cytoskeleton composed of spectrin, protein 4.1 and ankyrin. Spectrin-associated cytoskeleton is associated with the plasma membrane.
Identifier: GO:0014731
Parent terms: is a cytoskeleton
